Organism: Canis lupus familiaris
Source: Gene Ontology annotations
Aspect: biological process
Evidence codes: IEA electronic annotation

Genes annotated directly (1):
- RBM46 (RNA binding motif protein 46): involved in, IEA

Further genes annotated to more specific terms (1):
- MEIOC (meiosis specific with coiled-coil domain)

GO term: cell cycle switching, mitotic to meiotic cell cycle
The process in which a cell switches cell cycle mode from mitotic to meiotic division.
Identifier: GO:0051728
Synonyms: conversion to meiotic cell cycle; entry into meiotic cell cycle; initiation of meiotic cell cycle
Parent terms: is a negative regulation of mitotic cell cycle; is a positive regulation of meiotic cell cycle; is a cell cycle switching
Child terms with annotated genes: germline cell cycle switching, mitotic to meiotic cell cycle (1)
